# GAS8

Organism: Homo sapiens
Source: Harmonizome dataset Pathway Commons Protein-Protein Interactions
Set type: interacting protein
Association: protein-protein associations from low-throughput or high-throughput protein-protein interaction data
Measurement: association by data aggregation

growth arrest-specific 8. This gene includes 11 exons spanning 25 kb and maps to a region of chromosome 16 that is sometimes deleted in breast and prostrate cancer. The second intron contains an apparently intronless gene, C16orf3, that is transcribed in the opposite orientation. This gene is a putative tumor suppressor gene. Several transcript variants encoding different isoforms have been found for this gene. [provided by RefSeq, Oct 2013] (NCBI Entrez Gene Database, 2622)

Genes (167):
EXOC4, PSMB7, NUDT3, RAB35, NEFM, CDIPT, HSPA9, PSMA7, ANKAR, IQGAP3, UCHL1, SGPL1, GAPDH, HNRNPA2B1, GDI1, ACTB, SLC5A3, TP63, MYO1C, PEBP1, ASPH, NAP1L1, ATP5F1A, RNH1, PSMA2,
LDHAL6A, TUBA1B, PGAM1, DSG1, PSMA3, FLNC, TUBB8, ERC2, UBE2V1, TPI1, LOX, MRPL16, HSPA8, CALM1, SEC16A, ANGPT2, CALB1, VAMP2, RCN2, DNAJA1, HADHB, ANXA2, TUBB2A, EIF5A, PFDN2,
HBA2, PCP4L1, GSTM1, YBX1, SYN2, SKP1, HSP90AA1, TUBA1A, DDAH1, DPYSL2, SLC25A3, HSPA5, TWF2, PAFAH1B1, DSP, RAB3C, PSMB1, HNRNPF, PPP3R1, MAP1B, DNM1, CEP290, XPOT, TUBB, ECH1,
CNTNAP2, SH3BGRL2, RAB1A, TRIM21, GEMIN4, GRB10, GUK1, SQOR, PEA15, EMD, SMN2, ENO3, IGHG1, NUP188, ATP6V1G2, ITGA11, PSMA5, DCD, GEMIN2, PCP4, CKM, TUBB4B, PGD, HRNR, TUBA4A,
SERPINH1, CKMT1A, TUBB3, ALDOA, HSPB1, PSMB5, HIRIP3, EXOC1, SPATA24, FAR1, QDPR, FSCN1, PSMB3, PSMA4, FLG2, TP73, MSR1, YWHAB, TUBA4B, TUBA1C, EEF1A1, GDI2, THBS1, PRKDC, ALB,
LTN1, MAG, BOLA2, STXBP1, CAB39, CKB, PSMA6, PSMB2, HSPA6, CALCOCO2, MYH9, FLNA, ATP1A1, FH, TUBB6, SVOPL, FYCO1, IQCB1, RRBP1, MAPRE1, PSMB6, PSMA1, CIAO1, GNAI1, UBE2K,
UBE3B, HADHA, GPC4, DTD1, RAB14, PTPN11, CRISPLD2, MDH1, PGK1, CPLX1, LPCAT2, FBXO2, CALU, BPNT1, PRDX1, OXCT1, DYNLL1

Link: http://www.ncbi.nlm.nih.gov/gene/2622
